Set: atp8b1
Organism: Homo sapiens
Source: Harmonizome dataset GeneRIF Biological Term Annotations
Set type: biological term
Association: gene-biological term associations from literature-supported statements describing functions of genes
Measurement: association by literature curation
ATPase, aminophospholipid transporter, class I, type 8B, member 1. This gene encodes a member of the P-type cation transport ATPase family, which belongs to the subfamily of aminophospholipid-transporting ATPases. The aminophospholipid translocases transport phosphatidylserine and phosphatidylethanolamine from one side of a bilayer to another. Mutations in this gene may result in progressive familial intrahepatic cholestasis type 1 and in benign recurrent intrahepatic cholestasis. [provided by RefSeq, Jul 2008] (NCBI Entrez Gene Database, 5205)

Genes (6):
ABCB11, ABCB4, ATP8B1, CDC50A, JAG1, NR1H4
